Organism: Homo sapiens
Source: DisGeNET, curated associations
Class: Disease or Syndrome

Associated genes (13):
- ACTA1 (actin alpha 1, skeletal muscle): score 0.30; CTD; 0 papers
- BIN1 (bridging integrator 1): score 0.30; CTD; 1 papers
- DNM2 (dynamin 2): score 0.30; CTD; 1 papers
- MTM1 (myotubularin 1): score 0.30; CTD; 1 papers
- MYH7 (myosin heavy chain 7): score 0.30; CTD; 0 papers
- RYR1 (ryanodine receptor 1): score 0.30; CTD; 1 papers
- STIM1 (stromal interaction molecule 1): score 0.30; CTD; 0 papers
- TPM2 (tropomyosin 2): score 0.30; CTD; 0 papers
- TPM3 (tropomyosin 3): score 0.30; CTD; 0 papers
- SELENON (selenoprotein N): score 0.30; CTD; 0 papers
- MTMR14 (myotubularin related protein 14): score 0.30; CTD; 0 papers
- ORAI1 (ORAI calcium release-activated calcium modulator 1): score 0.30; CTD; 0 papers
- CCDC78 (coiled-coil domain containing 78): score 0.30; CTD; 0 papers

Disease: Autosomal Dominant Myotubular Myopathy
UMLS: C3661489
